Set: Lysosome Vesicle Biogenesis
Species: Homo sapiens
Database: Harmonizome dataset Reactome Pathways 2014
Link: http://www.reactome.org/PathwayBrowser/#/R-HSA-432720
Set type: pathway

Genes (24):
- VAMP7 (vesicle associated membrane protein 7)
- M6PR (mannose-6-phosphate receptor, cation dependent)
- CTSZ (cathepsin Z)
- CLTC (clathrin heavy chain)
- GNS (glucosamine (N-acetyl)-6-sulfatase)
- ARRB1 (arrestin beta 1)
- VAMP8 (vesicle associated membrane protein 8)
- VAMP2 (vesicle associated membrane protein 2)
- AP1G1 (adaptor related protein complex 1 subunit gamma 1)
- DNM2 (dynamin 2)
- DNASE2 (deoxyribonuclease 2, lysosomal)
- AP1M1 (adaptor related protein complex 1 subunit mu 1)
- AP1S3 (adaptor related protein complex 1 subunit sigma 3)
- TXNDC5 (thioredoxin domain containing 5)
- AP1S1 (adaptor related protein complex 1 subunit sigma 1)
- DNAJC6 (DnaJ heat shock protein family (Hsp40) member C6)
- AP1S2 (adaptor related protein complex 1 subunit sigma 2)
- SH3GL2 (SH3 domain containing GRB2 like 2, endophilin A1)
- ARF1 (ARF GTPase 1)
- CLTA (clathrin light chain A)
- HSPA8 (heat shock protein family A (Hsp70) member 8)
- AP1B1 (adaptor related protein complex 1 subunit beta 1)
- AP1M2 (adaptor related protein complex 1 subunit mu 2)
- BLOC1S1 (biogenesis of lysosomal organelles complex 1 subunit 1)
